# chloride ion binding

Organism: Homo sapiens
Source: Harmonizome dataset GO Molecular Function Annotations 2023
Set type: molecular function
Association: gene-molecular function associations from curated gene annotations
Measurement: association by literature curation

Interacting selectively and non-covalently with chloride ions (Cl-). (Gene Ontology, GO_0031404)

Genes (11):
ACE, AMY1A, AMY1B, AMY1C, AMY2A, LCN1, NLGN4X, NPR3, NQO2, NUDT16, TDG

Link: http://amigo.geneontology.org/amigo/term/GO:0031404
